Organism: Homo sapiens
Source: ChEA3 tissue library, urinary
Content: genes co-expressed with the factor in samples of this tissue

Co-expressed genes (300):
SPN, NLRC3, MORN3, FCRL2, GABPB2, LAT2, ZBTB25, CHST12, CTD-2521M24.4, LY9, TSLIG3C, ZBTB8A, GFI1B, IL12RB1, TBC1D27P, IZUMO2, CSF2RA, MTND2P12, IL40, CA6, NIBAN3, AC111200.2, ZBTB8B, RP11-286N22.8, PRAM1,
HAMP, RP5-961K14.2, TLCD2, P2RX5-TAX1BP3, RP11-229P13.2, FCAR, AMD1P4, ADGRD2, MTND4P30, ZNF70, CTRC, ZNF382, ZNF674, CA5A, RP11-77H9.1, AP006285.1, AP006285.2, RP11-483G21.3, C5AR2, PLA2G2C, PMCHL1, YWHAQP5, DAND5, DNAJC5B, C1orf167,
BCAS4, PSPN, EIF3EP2, CRX, GMEB1, LRRC36, BEND2, RP5-859M6.1, NCR1, RPS6KA5, RAD51D, PRR27, RP11-1348G14.1, ARL11, ASB18, RP11-270M14.1, ZNF713, STMND1, AC016712.1, RPS6P20, WDR31, STKLD1, DZANK1, ZNF766, AGO3,
SLC36A3, TCEANC, RP4-701O16.5, TAF8, CEACAM8, AP1M1, RP11-1016B18.1, ZDHHC24, HMGB1P8, FBXO48, AL354828.2, PRXL2C, CCDC38, IZUMO1, NLRP12, FAM177A1, SPATA31C1, MPIG6B, CFAP97D1, TRAPPC2, ZNF716, INPP5B, CCL16, IGHVII-20-3, RP11-820K3.3,
RP3-499B10.3, FLT3LG, HINFP, AC105339.1, ZNF383, FAM227A, MTND1P10, TNFRSF9, PTGES3L, DUSP28, DNAAF6, ZC3H12D, RP11-333E13.4, SLC35E3, DAPK2, AL360294.1, CYB561A3, SPRYD4, ZNF556, IDO2, OPRD1, AKR1D1, AC092933.4, TMEM239, TRIM73,
CD226, ZNF891, LRRD1, TBXA2R, TSPAN10, GRM6, FBXL18, HEMK1, COX6B2, RP11-44F14.1, GTF2IP11, ZNF793, FLJ42102, ATP6V0A2, C9orf85, ZNF829, ARHGAP42P4, PDILT, AACS, VAV1, DNAAF1, ZNF557, ZNF90P3, MTO1, SLC19A4P,
PSMD9, KLHL33, FAM221A, RSPH10B2, SPATA21, ORAI2, TTLL10, TVP23C, RPL21P135, OPA3, DRC8, SAG, RP1-296G17.3, TRMT10B, GPR12, RP11-570L14.1, ST3GAL2, FRRS1L, METTL21A, ZNF445, PCSK7, A1BG, EFCAB11, AC110926.4, HSH2D,
TYW5, ABHD1, PRR23C, ACAP1, MPLKIP, RNF115, AC083899.1, BRDT, TMEM68, YIPF4, SLC5A5, CIBAR1P2, TSSC2, DHODH, GPR82, PLA2G2D, TMEM192, RILPL1, PCBD2, METTL2B, LY6G5C, RASGRP3, GOSR1, USHBP1, IRGQ,
TRPC5, AC010287.1, C3orf62, ABCB9, NEK5, PNLIPRP1, RP13-130D24.1, ISLR2, RP11-809N15.3, AL354828.1, TERB1, BNIP3P28, NSRP1, TM2D1, DRAXIN, FAM131A, FBXL20, RP11-266I3.1, ZBTB3, KCNK6, AC005176.2, RPP14, TLCD3B, AC009967.3, CACNA1A,
TSLIG1, UQCRHL, CASP16P, NPAP1P3, RBM22P2, SWSAP1, ZNF431, PAAF1, NKAP, PANO1, PNLIPP1, RP11-347J14.4, FUT2BP, GTF2IRD2, TRIM72, ZNF7, TCEANC2, NANOG, AL353898.1, SH2D3A, IARS2P1, MPV17L, CABP4, HOATZ, AC074019.2,
RP11-586D19.1, GATD1, AP4S1, ZNF483, MTPAP, SLC25A16, CTD-3105H18.14, LETM2, SPP2, KCNJ14, RSPH3, SSTR2, MDM4, MKRN9P, CCDC27, SCAND2P, NOL9, ART3, OR7D2, NPAP1P2, ZNF843, VENTXP4, SLC13A5, CYP1A2, NAP1L6P,
C17orf75, MRNIP, RP11-648O15.1, TMEM266, TMEM156, MSANTD1, KCNA7, RP11-34P1.1, MAPKAPK5, RP11-444E17.6, TRUB2, HMGB1P39, MRPS17P1, PSMD10P2, RP11-597G23.1, XPNPEP3, ANKLE2, C2orf81, CIROZ, C15orf40, MS4A10, RP13-198D9.4, MYCBPAP, CYP2B7P, CNBD2

Transcription factor: SPIB (Spi-B transcription factor)
